# glycogen catabolic process

Organism: Sus scrofa
Source: Gene Ontology annotations
Aspect: biological process
Evidence codes: IBA biological aspect of ancestor; IEA electronic annotation

The chemical reactions and pathways resulting in the breakdown of glycogen, a polydisperse, highly branched glucan composed of chains of D-glucose residues.

Genes annotated directly (4):
- AGL (amylo-alpha-1, 6-glucosidase, 4-alpha-glucanotransferase): involved in, IEA; IBA
- GAA (alpha glucosidase): involved in, IBA; IEA
- PYGB (glycogen phosphorylase B): involved in, IBA
- PYGL (glycogen phosphorylase L): involved in, IBA; IEA

Genes annotated directly: involved in, IEA (5):
PHKB, PHKG2, PHKA1, PHKG1, PGM2

Further genes annotated to more specific terms (7):
- ATG2A (autophagy related 2A)
- ATG2B (autophagy related 2B)
- ATG3 (autophagy related 3)
- RB1CC1 (RB1 inducible coiled-coil 1)
- STBD1 (starch binding domain 1)
- WDR45 (WD repeat domain 45)
- WIPI1 (WD repeat domain, phosphoinositide interacting 1)

Identifier: GO:0005980
Synonyms: glycogen breakdown; glycogen catabolism; glycogen degradation; glycogenolysis
Parent terms: is a glycogen metabolic process; is a glucan catabolic process
Child terms with annotated genes: glycophagy (8)
